Organism: Mus musculus
Source: miEAA, miRWalk GO mature

microRNAs (1):
- mmu-miR-146a-5p

microRNA set: GO0005031 tumor necrosis factor activated receptor activity
